Compound: PD228609
Species: Homo sapiens
Database: Probes & Drugs

Targets (5):
- CYP1A2 (cytochrome P450 family 1 subfamily A member 2): biochemical pActivity 4.8
- ALDH1A1 (aldehyde dehydrogenase 1 family member A1): biochemical pActivity 5.9
- CYP3A4 (cytochrome P450 family 3 subfamily A member 4): biochemical pActivity 4.6
- CYP2C19 (cytochrome P450 family 2 subfamily C member 19): biochemical pActivity 5.4
- POLB (DNA polymerase beta): biochemical pActivity 4.55
